nasopharyngeal disease
Drosophila melanogaster, Alliance of Genome Resources disease annotations

Pathological processes involving the NASOPHARYNX.

Identifier: DOID:9561
Synonyms: Diseases of Nasopharynx; nasopharyngeal diseases; Nasopharynx Disease; Nasopharynx Diseases
Parent terms: is a Pharyngeal Diseases; is a upper respiratory tract disease
Child terms with annotated genes: nasopharyngitis (1); Nasopharyngeal Neoplasms (51)
Evidence codes: IEA electronic annotation

Associated genes (2):
- Ctps (CTP synthase): marker via orthology, IEA based on CTPS1 (Hsa)
- CycD (Cyclin D): implicated via orthology, IEA based on CCND1 (Hsa)

Further genes annotated to more specific terms (51):
- btl (breathless)
- Calr (Calreticulin)
- CG4332 (uncharacterized protein)
- CG7768 (uncharacterized protein)
- Cyp1 (Cyclophilin 1)
- Cyp303a1 (Cytochrome P450 303a1)
- Ddr (Discoidin domain receptor)
- E(z) (Enhancer of zeste)
- Egfr (Epidermal growth factor receptor)
- Ephrin (ephrin)
- Gpxl (Glutathione peroxidase-like)
- Hasp (Hig-anchoring scaffold protein)
- Hml (Hemolectin)
- hop (hopscotch)
- htl (heartless)
- kay (kayak)
- Kdm3 (Lysine demethylase 3)
- Lpt (Lost PHDs of trr)
- mei-41 (meiotic 41)
- Mkk4 (MAP kinase kinase 4)
- nAChRalpha1 (nicotinic Acetylcholine Receptor alpha1)
- nAChRalpha3 (nicotinic Acetylcholine Receptor alpha3)
- nAChRalpha4 (nicotinic Acetylcholine Receptor alpha4)
- nAChRbeta1 (nicotinic Acetylcholine Receptor beta1)
- nAChRbeta2 (nicotinic Acetylcholine Receptor beta2)
- Nmdar2 (NMDA receptor 2)
- Nos (Nitric oxide synthase)
- osa (osa)
- p38a (p38a MAP kinase)
- p38b (p38b MAP kinase)
- p53 (p53)
- phtm (phantom)
- Psi (P-element somatic inhibitor)
- ptc (patched)
- Pvr (PDGF- and VEGF-receptor related)
- Rac1 (Rac1)
- Rac2 (Rac2)
- raskol (raskol)
- smal (smoke alarm)
- SmD1 (Small ribonucleoprotein particle protein SmD1)
- SmE (Small ribonucleoprotein particle protein SmE)
- SmF (Small ribonucleoprotein particle protein SmF)
- SNRPG (Small nuclear ribonucleoprotein G)
- spen (split ends)
- Src42A (Src oncogene at 42A)
- tefu (telomere fusion)
- Tet (Ten-Eleven Translocation (TET) family protein)
- TrpA1 (Transient receptor potential cation channel A1)
- WDR79 (WD repeat domain 79)
- Xpc (Xeroderma pigmentosum, complementation group C)
- XRCC1 (XRCC1)
